Organism: Homo sapiens
Source: GenCC gene-disease validity submissions

Genes (2):
- ANGPT1 (angiopoietin 1): limited (autosomal dominant, ClinGen) PMID:29106382 PMID:36995002
- TEK (TEK receptor tyrosine kinase): definitive (autosomal dominant, G2P) PMID:27270174

Disease: primary congenital glaucoma
Identifier: MONDO:0000365
